Organism: Homo sapiens
Source: Enrichr library Jensen COMPARTMENTS
Set type: proteins located in a subcellular compartment
Resource: http://compartments.jensenlab.org/

Genes (48):
HSA-MIR-200A-3P CYTOR EP300 RXRA CNOT1 RRM2 EEF1E1 HSA-LET-7B-5P PRKACB HSA-MIR-372-3P SPHK1 ZEB1 CLOCK SP1 SLC35B3 HSA-LET-7A-5P IGF2BP1 GACAT3 HOTAIR GAS5 ADAM9 EXO1 CDKN2B-AS1 DCLRE1B TERC
RPRD1B E2F1 IGF2BP2 NKD2 UCA1 MALAT1 POLR2E CCL15 TCEA1 HSA-MIR-9-5P HSA-MIR-373-3P BMAL1 IGF2BP3 WWOX MIR107 PER1 ATOH7 ESM1 HEIH GHET1 PTPRD CTCF ACSL1

Gene set: HULC complex
